GO term: asparagine-tRNA ligase activity
Species: Xenopus tropicalis
Database: Gene Ontology annotations
Description: Catalysis of the reaction: L-asparagine + ATP + tRNA(Asn) = AMP + Asn-tRNA(Asn) + diphosphate + 2 H+.
Identifier: GO:0004816
Synonyms: asparaginyl-tRNA synthetase activity
Parent terms: is a aminoacyl-tRNA ligase activity
Aspect: molecular function
Evidence codes: IBA biological aspect of ancestor; IEA electronic annotation

Genes annotated directly (2):
- nars1 (asparaginyl-tRNA synthetase 1): enables, IEA; IBA
- nars2 (asparaginyl-tRNA synthetase 2, mitochondrial): enables, IEA; IBA
